Organism: Xenopus tropicalis
Source: Gene Ontology annotations
Aspect: molecular function
Evidence codes: IEA electronic annotation

Genes annotated directly (1):
- tyw2 (tRNA wybutosine-synthesizing protein 2): enables, IEA

GO term: tRNA 4-demethylwyosine alpha-amino-alpha-carboxypropyltransferase activity
Catalysis of the reaction: S-adenosyl-L-methionine + 4-demethylwyosine37 in tRNAPhe = 5'-S-methyl-5'-thioadenosine + H+ + 7-[(3S)-3-amino-3-carboxypropyl]-4-demethylwyosine37 in tRNAPhe.
Identifier: GO:0102522
Parent terms: is a transferase activity, transferring alkyl or aryl (other than methyl) groups; is a catalytic activity, acting on a tRNA
